GO term: seed coat development
Species: Arabidopsis thaliana
Database: Gene Ontology annotations
Description: The process whose specific outcome is the progression of the seed coat over time, from its formation to the mature structure.
Identifier: GO:0010214
Parent terms: is a developmental process involved in reproduction; is a plant gross anatomical part developmental process; part of seed development
Child terms with annotated genes: mucilage biosynthetic process involved in seed coat development (23)
Aspect: biological process
Evidence codes: IBA biological aspect of ancestor; IEP expression pattern; IGI genetic interaction; IMP mutant phenotype

Genes annotated directly (39):
- AT4G02750 (Tetratricopeptide repeat (TPR)-like superfamily protein): acts upstream of or within, IMP PMID:32519347
- TT8 (basic helix-loop-helix (bHLH) DNA-binding superfamily protein): acts upstream of or within, IMP PMID:24722549 | involved in, IBA
- LUH (LEUNIG-like protein): involved in, IMP PMID:21402796
- ATDOF4.2 (Dof-type zinc finger domain-containing protein): acts upstream of or within, IMP PMID:23095045
- ARA12 (Subtilase family protein): acts upstream of or within, IMP PMID:18266922
- DLAH (alpha/beta-Hydrolases superfamily protein): acts upstream of or within, IMP PMID:21856645
- MSI1 (Transducin/WD40 repeat-like superfamily protein): acts upstream of or within, IMP PMID:17172356
- AAE3 (AMP-dependent synthetase and ligase family protein): acts upstream of or within, IMP PMID:22447686
- MYB47 (myb domain protein 47): acts upstream of or within, IMP PMID:32519347
- AT1G62080 (uncharacterized protein): acts upstream of or within, IEP PMID:28003327
- AT4G00940 (Dof-type zinc finger DNA-binding family protein): involved in, IMP PMID:35845633; IBA
- MYB61 (myb domain protein 61): acts upstream of or within, IMP PMID:11752387
- LUG (transcriptional corepressor LEUNIG): involved in, IMP PMID:21402796
- TTG2 (WRKY family transcription factor family protein): acts upstream of or within, IMP PMID:15598800
- AT4G33770 (Inositol 1,3,4-trisphosphate 5/6-kinase family protein): involved in, IMP PMID:23595027
- AT2G47670 (Plant invertase/pectin methylesterase inhibitor superfamily protein): acts upstream of or within, IMP PMID:23362209 | involved in, IGI with STK PMID:36432874; IBA
- AT1G62220 (uncharacterized protein): acts upstream of or within, IEP PMID:28003327
- BXL1 (beta-xylosidase 1): acts upstream of or within, IMP PMID:19458117
- KNAT7 (homeobox knotted-like protein): acts upstream of or within, IMP PMID:32519347
- AT1G29160 (Dof-type zinc finger DNA-binding family protein): acts upstream of or within, IMP PMID:27227784
- DELTA-VPE (delta vacuolar processing enzyme): acts upstream of or within, IMP PMID:15705955
- AT2G22900 (Galactosyl transferase GMA12/MNN10 family protein): acts upstream of or within, IEP PMID:26220953
- AT5G15740 (O-fucosyltransferase family protein): acts upstream of or within, IMP PMID:30082766
- AT2G48130 (Bifunctional inhibitor/lipid-transfer protein/seed storage 2S albumin superfamily protein): acts upstream of or within, IMP PMID:30242928
- UGT80B1 (UDP-Glycosyltransferase superfamily protein): acts upstream of or within, IMP PMID:19641030
- MYB5 (myb domain protein 5): acts upstream of or within, IMP PMID:19136646
- AT1G62000 (uncharacterized protein): acts upstream of or within, IEP PMID:28003327
- AT3G62820 (Plant invertase/pectin methylesterase inhibitor superfamily protein): involved in, IBA
- SEP3 (K-box region and MADS-box transcription factor family protein): acts upstream of or within, IMP PMID:32519347
- CESA9 (cellulose synthase A9): acts upstream of or within, IMP PMID:20335403
- COBL2 (COBRA-like protein 2 precursor): acts upstream of or within, IMP PMID:25583925
- AHA10 (autoinhibited H[+]-ATPase isoform 10): acts upstream of or within, IMP PMID:25891958
- ROH1 (uncharacterized protein): acts upstream of or within, IMP PMID:20618910
- MUM4 (NAD-dependent epimerase/dehydratase family protein): acts upstream of or within, IMP PMID:14671019
- STK (K-box region and MADS-box transcription factor family protein): acts upstream of or within, IMP PMID:27624758
- RGTB1 (RAB geranylgeranyl transferase beta subunit 1): acts upstream of or within, IMP PMID:34360673
- AT1G62060 (uncharacterized protein): acts upstream of or within, IEP PMID:28003327
- CYP86A8 (cytochrome P450, family 86, subfamily A, polypeptide 8): acts upstream of or within, IMP PMID:32519347
- HDG2 (homeodomain GLABROUS 2): acts upstream of or within, IMP PMID:33631797

Further genes annotated to more specific terms (19):
CESA5, AT5G62620, GATL7, OMT1, GATL5, AT1G76880, AT3G06440, AT1G21070, AT4G23530, SEC8, AT3G10320, SOS5, MUM2, FEI2, AT4G11300, EXO70A1, GATL6, NSI, IRX14
